arylalkyl acylamidase activity
Canis lupus familiaris, Gene Ontology annotations

Catalysis of the reaction: H2O + N-acetylarylalkylamine = acetate + arylalkylamine.

Identifier: GO:0047416
Parent terms: is a hydrolase activity, acting on carbon-nitrogen (but not peptide) bonds, in linear amides
Aspect: molecular function
Evidence codes: IEA electronic annotation

Genes annotated directly (1):
- AADAC (arylacetamide deacetylase): enables, IEA
